# tRNA (m2G10) methyltransferase complex

Organism: Schizosaccharomyces pombe
Source: Gene Ontology annotations
Aspect: cellular component
Evidence codes: IBA biological aspect of ancestor; IC inferred by curator; ISO sequence orthology

A protein complex required for the methylation of the guanosine nucleotide at position 10 (m2G10) in tRNA. In S. cerevisiae, this complex consists of at least two subunits, Trm11p and Trm112p.

Genes annotated directly (2):
- trm11 (tRNA (guanine-N2-)-methyltransferase catalytic subunit Trm11): part of, IC
- trm112 (methyltransferase complex regulatory subunit Trm112): part of, ISO; IBA

Identifier: GO:0043528
Parent terms: is a tRNA methyltransferase complex
